# euchromatin

Organism: Xenopus tropicalis
Source: Gene Ontology annotations
Aspect: cellular component
Evidence codes: ISS sequence or structural similarity

A dispersed and relatively uncompacted form of chromatin that is in a transcription-competent conformation.

Genes annotated directly (2):
- ctr9 (CTR9 homolog, Paf1/RNA polymerase II complex component): located in, ISS
- skic8 (SKI8 subunit of superkiller complex): located in, ISS

Identifier: GO:0000791
Synonyms: transcriptionally active chromatin
Parent terms: is a chromatin
